Organism: Homo sapiens
Source: DIANA-TarBase v9

Targets supported by PAR-CLIP (2258):
DCAF5, RNF123, PHLDB1, UBAP2, STAT3, PARP9, YWHAE, GRSF1, DEDD2, PAQR4, SLC7A1, ATF7, DIAPH1, CHLSN, ADCY6, ATG13, MAP3K21, TMEFF2, ERG28, CASP2, TRIM65, SDR16C5, NFKB1, NUP214, ADGRL1,
ZMAT5, PTPRS, TUFM, MAP3K6, MYOF, ZBTB41, CRTC2, SAFB2, PTPN12, ZNF292, SF3A1, FAF2, DMXL2, PDIA3, PLXNA1, TMEM164, CD276, AKAP12, PRICKLE1, RBBP6, TEAD3, GRAMD2B, SERINC3, KRT80, KDM2A,
ZMIZ2, EIF1, ATXN7-1, IRF2, SYT5, ZFP36L1, TMEM140, PITPNA, PTPN14, CARM1, TFRC, FARP1, MAPK6, CBL, DGCR2, BTG1, RSBN1L, MRPL4, KANK1, SLC5A3, BAK1, FASTK, FOXN3, BRPF1, CCDC88C,
GIGYF2, CNTRL, BLOC1S3, SUSD2, SSR1, UBAP2L, INSR, ARNT, CLN6, MMP14, DHCR24, ZNF778, CHAC1, CRB3, CDK2AP2, MTSS2, PAXBP1, SLC2A1, TBC1D10A, PPP1R15A, TRAK1, TNS3, PLXNB3, AMBRA1, ZNF570,
VAMP2, ABCF1, P4HB, HERC2, TRAM2, NDFIP2, PNPO, ETV5, CEP170B, PTAR1, LUC7L2, PKM, E2F2, RETREG2, FOXP4, HOXB6, SEPTIN5, CASC3, ZFP91, LENG8, ILF2, PTPRK, EEF2, CLP1, ZIC2,
CD81, YWHAZ, COL6A1, PHB1, PPP2R2A, RFX5, DDX24, TMEM245, EMC10, TMEM131, SLC6A6, GAL, DDA1, PCSK7, RHOC, SIPA1L3, STRIP2, TOX4, USP1, HID1, RAPH1, GPR108, TRIP12, RNF26, SLC44A2,
R3HDM1, PI4KA, APLN, ACLY, ENSG00000254692, ATP5MC1, SYNCRIP, UTY, BCL6, ZNF592, TAF6, TUBB, SGK1, PDIK1L, AMOTL2, TRAPPC9, IRS2, ARL6IP4, TMCO6, IQSEC2, PRRC2A, ATP1B1, MAPK1, MED9, AHNAK2,
SMG8, ALDH9A1, SOCS7, EIF3E, RERE, HIPK1, ATP5MC2, PHF20, BCL7B, NOTCH3, ZNF726, LZTS2, SORBS3, SNRK, MAN1A1, MAFG, USP42, TFAP2A, MAFF, SLC38A7, CNP, PAFAH1B2, SETD5, CCNG1, KCNH6,
PCIF1, B4GALT7, ANP32B, APLP2, GGA2, CAPN1, NFE2L1, RAB6A, PFKL, AXL, TM9SF4, DAB2IP, METTL21A, DHX38, LCOR, NCBP2, MBD3, ANXA11, AKIRIN1, LMNB2, BAX, LRRK1, ZNF362, GLIS3, KANSL3,
VPS25, ITGB2, RNASEH2C, PITPNB, MAN2A2, SAMD4A, CDKN1B, LPIN1, TGFB1I1, BCAP29, DENND5A, ARHGAP35, UBFD1, FAM193B, ALG8, MT-ATP6, RHBDF2, DNMBP, MICAL3, CITED4, SLC19A2, CLUH, CBFA2T2, CXCL5, TLCD2,
CBX5, UNK, FAM167A, NUP98, ZNF217, IL27RA, CEP104, ZC3HAV1, MAEA, CTSA, NAP1L1, ZFPL1, PSAP, KLHL18, TMEM214, TNIP1, MSH5, PLAGL2, MTARC1, TMEM248, TUBGCP6, TMPRSS2, CAVIN1, GTPBP1, DUS1L,
NRM, ADD1, CEP192, SNAPC2, PPP2R5D, FGD1, OTUD5, INO80, SCAF4, ANKRD52, TRIOBP, PTPN23, FKBP8, TIMP2, CNOT6L, RHBDD1, MTA2, NCOR2, HSP90B1, SELENON, UBE2R2, PSMD3, GNB2, ARHGAP33, TMEM63B,
FNIP1, SHCBP1, JUND, TRIM25, SNRNP70, NPEPPS, NLK, CHTOP, TOR1AIP2, RANGAP1, CREBBP, RNF126, GJB3, SRRM1, CDH3, BRI3BP, R3HDM2, MLXIP, INTS5, SUPT6H, ZBTB7A, CCAR2, CYB561, CYB5R3, H2AX,
COPG1, KAT5, MLST8, CDC42SE1, VARS2, BICD1, NRARP, RPRD2, PHB2, PREPL, KMT2E, BRPF3, BCL2L1, STIP1, RIC8A, LMBR1L, FIRRM, SC5D, FHIP1A, SERINC2, ZNF532, MLF2, STK4, ATRN, CAND1,
PSMF1, EIF4G2, CREB3, TRPS1, RPL13A, EDEM1, CREB1, IQGAP3, SIN3A, ATXN2L, TAF5L, WASF1, KLHL42, U2AF2, SEC16A, CSRNP1, IRS1, NAALADL2, AP1M2, ZNF700, GORASP2, CCDC80, LRRC20, VPS36, RBM12B,
ALG3, ZWINT, EDF1, TET3, STAT5A, ICE1, CLIP2, MAPK1IP1L, MTMR3, MEGF9, SPOCK2, SLC16A2, RAD18, EXO1, KAT2A, FAM53C, CLDN12, CDCP1, HTT, GAPVD1, COLEC12, SRSF6, ANGEL1, ST3GAL1, AMD1,
PSME3, NMRAL1, MAPRE1, BRD4, TRIM27, ELP5, SRPRA, FN1, DUSP3, RAB13, TMEM147, ANKRD17, HOXA1, DEDD, DPM2, NFAT5, EFHD1, MBD6, ZNF26, MORC4, JOSD1, PAPSS1, USF1, KIAA0513, NCOA2,
KXD1, RPS11, MED1, CPSF7, UBE2T, PPP1R3E, AHNAK, ENSG00000197991, APOOL, CAMK1D, MYD88, RHOF, SYT7, ELF4, VDAC1, SLC37A4, TNFSF12, INAVA, NARF, TMBIM6, SORL1, TMCO1, PHLDB2, MCRS1, METTL22,
TUT1, NECTIN1, MGA, VAMP8, ZDHHC6, DSEL, HDAC2, PNN, CRIM1, NEK8, CNOT4, DPAGT1, DYM, PTPA, ADCK2, PLCXD2, NCAPG, UBE2Q1, ALAD, C1orf115, SRRT, TCF3, INTS1, BRWD1, TOR2A,
TENT4A, CBX8, CMIP, PTBP3, PRKCE, ZNF384, YLPM1, CLSTN1, MTRR, MAP3K11, CADM4, ZBTB7B, MLPH, SERTAD2, TAB2, ZNF598, SLC3A2, SLC9D1, PPP2R1A, C11orf58, MGAT1, AGO2, FOXO3, NDUFB4, ADM2,
XPO1, RNF214, CALCOCO2, CHP1, VPS53, PPP1CA, GOLGA3, DAPK3, TEAD1, GIT2, EIF4A2, SRP72, CNTROB, TMEM8B, PHACTR2, ATXN7L3B, ERI2, XRCC5, DOCK6, TBC1D10B, ZNF385A, CSNK1E, PRMT2IP, EMP3, ARCN1,
ERAP1, RDH11, PRRG1, CCNT1, URGCP, HR, CPNE1, BAZ2A, APOBEC3C, FUS, EMD, MC1R, EGR1, EXPH5, LTBP3, BOP1, MAZ, HNRNPL, USP5, DPY19L1, USP34, MAX, TMEM79, PRKAG2, RNF169,
XRCC6, SLC25A44, CCDC71, BRK1, ZDHHC8, CLPTM1, USP47, PEBP1, CAV1, ADNP, CLU, ARHGDIA, SCRN1, ATN1, TGFBR3L, PCYT1A, OTUD4, ADIPOR1, COLGALT1, GNAI3, PLD3, UBE4A, TRAF4, SYPL1, RNF10,
TNKS2, SGSM3, POLD3, MSN, PDZD8, CTDSPL, CANX, ZNF862, NACA, SEC23IP, EMC9, GMPS, SRM, DEGS1, UBP1, G6PC3, BPNT1, PHETA1, UBE2D3, MYC, ACADVL, GXYLT1, ELFN2, ENSG00000241489, LYPD3,
THEM6, HMGXB4, ZNF460, PAK3, RBM28, NUCB1, VCL, CELSR3, EPHA2, SBNO2, RPN2, ALMS1, RAB14, TXNDC5, FLNA, USP31, AEN, PPP3CA, SCAF1, SEPTIN9, SAR1B, TMEM81, SBF1, ELAVL1, ING4,
CALM3, CDCA8, BSDC1, MRPL14, FBXO42, IGSF8, OAZ1, ACHE, ABHD4, SMARCD1, AAK1, PRDM2, TEAD2, CTXN1, PDGFB, CTNND1, MKI67, SUPT5H, PXMP4, CX3CL1, PSMB4, MIDN, ZDHHC17, DYNLRB1, RBSN,
CES2, HSP90AA1, TICAM1, STXBP1, EFHD2, TRIR, DOT1L, COPZ1, H1-10, GIT1, ASF1B, SCD, CBX2, MYEOV, MT-CO3, ESPL1, DHX30, USP10, ILF3, KLHL12, CS, CSGALNACT1, NCOR1, ABT1, KHDRBS1,
TNPO2, SACK1H, IGF2R, FMNL3, SLC35F2, RNF213, DCBLD2, C1orf52, SOD1, MCRIP1, VGLL4, LRRC59, SERPINA1, PPA1, SREBF1, MBD2, GNG12, POLR2K, FMNL2, SUGP2, ATE1, MYORG, CLASP1, SIX4, FOXD1,
RAB7A, CCDC97, H6PD, PIGT, CD82, ZDHHC9, HINT1, NDC80, RPL37A, LCLAT1, RPL28, ZDHHC12, NUCLEOLIN, EAF1, SETD1A, MAL2, COPS6, AP3D1, KLHDC3, SEMA6B, ENSG00000204422, EML4, BCAR3, C1QTNF6, CTNNBL1,
MGAT4B, CNPPD1, ZNF574, PPP2CA, KPNA1, SERINC5, COX6B1, ARPC4, DCLRE1B, BET1L, GARRE1, KIAA1217, IPO7, RAP1GAP2, TPR, SECISBP2L, ANLN, AOC3, TMEM222, GINS1, ATP1B3, ARNT2, TBL3, MIF, AFF4,
GLB1, ZNF609, ZMAT2, DYRK1A, DNAJA1, THRAP3, POLE, SLC6A9, PINK1, SRI, EPN2, BBC3, ATP2B1, SMOX, PSME3IP1, RABAC1, TMEM179B, TNFAIP2, MTCL1, KDELR2, YY1, MED14, RAF1, SEC61A1, TRIM14,
KCNIP3, ALKBH5, AP1G1, BCL2L11, PYGO2, SEC23B, FNDC3B, SYMPK, CNOT8, PABPC1, ELMO2, CYB561A3, UHMK1, TFDP1, THSD4, URM1, ZBED3, PAFAH1B1, HES1, NDUFS2, PRKACA, IRF2BP2, CCT3, SHANK3, TRIO,
SYS1, CEBPB, ITGA5, OR8G5, RRAS, GANAB, AKT1S1, AAGAB, TCF25, PRPF8, RAVER1, RGP1, SRCIN1, LRP11, ZMIZ1, NFATC3, SP2, CREBZF, NHS, PPIP5K1, LRRC1, ABCF2, SQSTM1, ASH1L, C6orf89,
CNOT3, NUMA1, CAMSAP3, SNW1, HPS4, ARHGEF18, NOLC1, SLC38A12, RBM27, CEP68, ARID1B, STC2, HRH1, TRIM62, BIRC6, HGH1, C19orf53, SCRIB, SNRPA, TACC2, EIF4A1, DAG1, ADAM19, LYSMD3, FNDC3A,
DENND4B, RANBP1, RPUSD3, SEC62, ATP1A1, CEP89, KIAA2013, DST, EVPL, ZRANB2, KLHL11, AKT3, SON, ITPR3, HES7, VTA1, NXF1, NT5C3B, MSL1, AK4, MEF2D, WAPL, SPEN, KCTD13, CNTNAP1,
POR, ZDHHC3, NUDT21, PIEZO1, NIPSNAP2, PIP4P2, CMTM4, TEX2, RPLP1, ATP6AP1, NAB2, PRRC1, CAD, SLC38A2, CDK4, C4orf46, TNC, IL17RA, CDC42, FAM168B, SIK2, FLNB, STK40, MARK4, SHISA5,
MARK2, ARPP19, CCDC149, SCO2, ABCA2, NR2C2, TBC1D24, PCGF2, MTSS1, SMTN, ZNFX1, CALR, UBE2Z, CANT1, ABCC5, NPTXR, RPAP1, VKORC1L1, HACD2, YIPF3, SYNPO, MPRIP, NEO1, XRN1, DCAF1,
VAPA, TYMS, VPS39, SRF, MTMR4, TOP3A, ASIC1, HEATR3, CCNDBP1, CALHM2, SOX4, ABHD2, AUP1, TM4SF1, PKMYT1, GUSB, PPRC1, KIAA1671, PIP5K1A, CKAP5, SMAD5, SEMA7A, CYB5B, ATP5F1A, ATP6V0B,
HAS3, RELA, HUWE1, PRPF3, FZD3, KIF1C, POLR2C, BLCAP, RNF111, NECTIN3, SESN2, LTAP1, MED28, CD151, DLG3, RACGAP1, AP5M1, RAB11FIP2, RPL4, PPP4R3A, PI4KB, MED21, IRX5, FTO, ZNF562,
CPEB4, NPC1, WBP11, GCHFR, DDIT4, HMGN4, UBA52, ADISSP, TMEM184A, RTN4R, WDR11, LRRN1, MTR, ALDH1B1, PSMB2, CAMTA2, SNRPF, G3BP1, BAG6, BAG1, SCNM1, GTPBP3, C1QBP, G3BP2, PEDS1-UBE2V1,
UBR4, INTS12, DLGAP4, MASTL, AKT2, FAT1, AMMECR1L, DYNLL2, RINT1, CHD1, PLBD2, PITPNM3, FHIP1B, INTS3, ZC3H18, TPM3, SMC1A, SP1, AP5Z1, PRC1, AGPAT1, NOL9, RAB2A, PMF1, UCK2,
KTN1, IQGAP1, CSF1, FRAS1, CRY2, SMPD4, NOTCH2, NCOA5, SLC5A6, PHF3, KMT2D, VEGFA, DENND1A, RAB11FIP1, NIPA1, RIN3, TCF7L2, UBE4B, SSR2, ESRP1, NRSN2, ATF6B, RANBP2, PDE4A, AJUBA,
SFT2D2, ZNF513, HNRNPUL1, CBX6, ATP6AP2, PTOV1, NPLOC4, UNKL, NAA40, EIF4EBP1, ECSIT, TXN, NOS3, BSCL2, EIF5AL1, TXNDC12, GDI2, SLC35F6, HSP90AB1, NHSL3, MKNK2, WDR13, ZFHX3, C8orf33, ESCO2,
MLEC, TSPYL1, BCL9L, RDX, CDKN1A, DLX3, PROSER1, SEMA5A, SYNRG, ERBIN, RREB1, ENSG00000263020, WBP2, BCL7A, SOX13, DTL, PTCH1, CYC1, RNF216, SRSF4, SUSD6, CUX1, FBRS, VEGFB, GPR137,
FURIN, JAGN1, ZNF318, MANBAL, PIK3R2, AGRN, TLCD3A, TAOK1, GAS2L1, UBAP1, SNU13, MFGE8, ADGRB2, NUB1, CLDN4, SSH1, ALDH1A3, UBXN2B, RGMB, AGAP1, ATG9A, TBC1D13, TAF1C, TECR, NRP2,
LARP1, LSM14B, TRAPPC14, PIGM, HDAC3, IBA57, AGFG1, GRN, HEYL, TMEM209, OXA1L, PVR, ZNF346, ZFYVE26, PPM1G, TASOR2, DVL3, RCE1, VARS1, SRSF8, GBA2, LRFN3, DPP9, HOXC6, AHCYL1,
ARHGEF17, WDR33, RO60, CDCA3, HSPG2, SEC31A, LRRC57, DBN1, STC1, RPS16, BUB1, TAF1, MYBL2, CCNB2, KIFC1, ABCD4, JMJD1C, CRYBG1, CGGBP1, OAS3, CIRBP, CENPB, ADAMTSL4, TP53BP2, CENPM,
YY1AP1, DNAJC6, SUCO, PCNX3, CIZ1, ECHDC2, AR, IGF2BP3, SMAGP, MSH6, RPS4X, DLG5, ERAL1, INPP5J, TMEM50B, RPTOR, PODXL, ZC3H7B, SMG5, TNFRSF1A, PCBD1, SIK3, CUL7, PLXNB2, ESYT2,
CPSF6, PIAS4, NDUFB2, FAM219A, PRSS8, ZBTB4, NDUFA3, XPO6, ZNF618, EIF4A3, FHIP2A, CSNK2A1, TSC22D1, DIP2A, SLC16A1, TLN1, ZNF768, PODXL2, SLC39A1, SREBF2, YME1L1, WWC1, FANCG, TTC17, ERBB3,
DNAJC30, SRGAP1, AK2, POGK, SPTBN2, MOB3A, PAIP1, PSMD2, E2F7, NAA10, ZNF740, MSANTD7, ADIPOR2, ST14, KRI1, ARFIP2, GCN1, ABLIM3, GMEB1, ERO1A, TNRC6B, MAP3K9, RNF139, C1QL4, SCAF11,
EP300, CDH1, NACC2, MCM7, CHPF, CFLAR, GOLGA1, SMARCAD1, GRB2, CNPY3, LMLN, EDC4, ARID3B, BCOR, CDCA5, AGO1, RAD54L2, DNM2, TLE3, SMPD1, HNF1B, PCGF1, DPYSL2, TGFB2, JTB,
FBXW11, ARID1A, IGFBP4, HPCAL1, IVD, CELF1, IMP4, HSPA5, RNF145, TMEM259, VCP, BCAM, IFRD2, ACTG1, KMT2C, WIZ, SIPA1L2, NELFB, PLAU, SCARB2, IL1B, BPTF, JPT2, ETS1, ARHGEF2,
RAB2B, KIF18B, STMN3, NBEAL2, SLC6A3, ATXN7L1, SLC43A2, MMP24, SELENOK, AKAP17A, ATP2A3, ENSG00000255730, CDK16, MLLT10, KATNIP, CERS2, ATP5IF1, LDOC1, POLD2, TTL, LRFN1, SART1, ANKRD11, NACC1, SMG7,
ADAR, TP53, B4GALT3, UBA1, CNBP, EGFR, NKTR, SMARCA4, BAP1, MED13L, ZBTB37, PPM1D, FBXO46, HNRNPC, BLTP2, LRP5, RRM2, PRKAR1A, SAMD4B, KIRREL1, CDC42BPB, MAPKAPK3, MAU2, FLNC, TRIM33,
SLC38A1, NUMBL, TNRC18, RAD9A, SPECC1L, KBTBD6, ALDH3B1, CLN3, NFE2L2, TTLL12, EHD2, SKIL, PRKCSH, CARMIL1, TRAK2, TRIM8, PRAG1, POFUT1, HDGF, MAP4K4, FXR2, USP36, DGUOK, FASN, VAPB,
TNKS, EFCAB11, LRP8, SMS, TTC7B, PFAS, FHOD3, IMPDH2, PSMD11, NR4A1, CTBP1, DPP7, ENO1, CAPN5, COMMD5, TAPBP, TRAPPC1, BCL2L12, RNPEPL1, SACK1A, TONSL, EIF3D, EP400, CLOCK, TMEM101,
ENPP4, DMTN, SPCS1, SERBP1, SURF4, POGZ, HPGD, ENPP5, TNIK, SPRY4, TSEN54, HNRNPF, HIGD2A, TFG, TK1, UGCG, ZNF865, TTI2, CLMN, NUDT3, G6PD, ARIH1, DPF2, AKAP11, CCT7,
ADNP2, PHLDA1, MAD2L1BP, REV3L, SLC25A48, C2orf68, NFIC, STT3B, PIGO, IFITM3, CEP350, CCND3, VPS37C, SMYD5, ABCC1, GPHN, HELZ2, ABI2, MNT, WNT7B, NMT1, TRIP10, NPEPL1, RAB5B, PANK3,
ZNF142, METTL3, LPCAT4, DVL1, TAGLN2, SLC25A37, HNRNPK, C2orf42, IER5L, SH3BGRL3, MTERF1, MAP3K3, ZNF229, NCOA6, ENSG00000260272, POLDIP2, IARS1, CLDND1, TSC22D2, SLC9A1, ARF3, DDOST, RBAK, ENSA, ATP9A,
FOXM1, ADGRE5, ABL1, KIF1B, ZNF503, SLC29A2, SLC39A14, ASB9, JUNB, ASXL2, RBM3, EPB41, DCAF7, NCSTN, NAV1, TUBB4B, PBRM1, FDPS, TPGS2, KIF3B, MICALL1, ASPH, TRIM66, PARS2, TFE3,
NHERF2, DCAF11, MAP1B, PTPRU, PML, NUFIP2, NCOA3, PNISR, ASH2L, RXRA, TICRR, MYL12A, PDCD6IP, THOC2, ATXN1L, GOLGB1, NFKBIA, GSE1, LACTB2, ASXL1, ATP1A3, SUCLG2, GNA12, AGPAT3, TANC2,
MCUR1, BDH1, UBE2A, NCOA4, KIF3A, TAF6L, SRPK1, TGFBR2, NFIB, PLEKHM2, PLSCR3, PPFIA1, SULF2, CYCS, PIM1, EML3, COX10, ZNF703, URB2, PLEKHM1, EDC3, FBXO7, TAB3, PCDHAC1, H1-2,
FCHSD2, NPC1L1, PHF23, CNIH4, NEDD8, SPA17, DDX3X, SMARCC1, MKLN1, ANKRD13C, FOSL2, NT5C3A, LRP1, DXO, TEX261, PEX11B, NUP62, BLTP3A, STAT6, NIPSNAP1, FAM120A, PNP, MIER1, CLSTN3, TTLL4,
TGM2, BCAP31, MED15, CELSR2, SLC4A2, MIS18A, PSMB3, SZRD1, SIPA1L1, CDC37, BKGD, NECAP2, ANP32E, DYSF, PNPLA4, METAP1, REPIN1, SPIN1, MMP24OS, BRAF, TXNIP, IPO9, GATAD2A, MAPK3, SYNGAP1,
TFAP2C, BRD3, ANXA7, DGKA, DKC1, FLII, TUSC2, SMCR8, KIAA0753, ISCU, TUBG1, KLHL9, HOXB3, GUF1, RIMS4, MZF1, MTMR12, VDR, CSNK1G1, CLDN15, SPNS1, SNRNP200, CERS5, RBM26, AP1G2,
ARL2BP, SNX12, RBBP7, H3C10, GGA3, CTDSP1, FGD6, SKI, SF1, MBOAT7, CDC42BPA, ITPKB, MICB, H4C8, GATA2, PSMD14, XPO5, HERPUD1, PRKAA1, TGFBI, EDRF1, PRR14L, DNAJC16, LMNA, LPP,
FKBP4, NLGN2, POMGNT2, SNTB2, KDELR1, MYO18A, BCCIP, MAGED1, PEX5, SETD1B, UBN1, ZFYVE28, ELOF1, ARHGAP21, IER5, FKBP1A, CCND1, ZNF473, CUTA, ATP5F1B, ENSG00000249590, ZNF704, UBN2, TMEM54, TADA3,
BLM, KLF10, CRTC3, TSC22D4, GET3, NCKAP5L, CNIH1, ATOSB, ORC6, RAC1, ALAS1, DUSP14, NFATC4, REEP4, HDLBP, RTN4RL2, CSDE1, TMEM39B, ZHX2, PDIA6, PLXND1, GRAMD1B, RAB1B, HMGB1, ZNF8,
C2CD2L, CCNK, RANBP10, KDM6B, ZBTB39, MEX3C, SYVN1, SLC9A8, CDIPT, NSUN4, FBRSL1, SIPA1, ACVR2B, NCBP1, FAM168A, PA2G4, NONO, CIT, PARD3, DOK3, NSFL1C, ATP2A2, ZMYND8, ZBED4, SPTBN1,
SEMA4B, NAA50, PRKCA, HNRNPU, PDAP1, POLD1, DTX3, CNOT12, APTX, AHCY, PFN1, FST, NUSAP1, PROSER3, FAM174C, PARP16, SOX9, CDK12, ITGA2, CEP97, CBLL1, POLE3, DAXX, STIM2, RUBCN,
RBM14, RCCD1, RBM33, RRP8, TPM4, F11R, AKAP8, SCARB1, TKT, SLC6A8, IFNAR2, TSNARE1, RAB8A, TBC1D14, CD2BP2, ARPC2, DDX42, TAF10, DNAJB2, WDTC1, TADA2B, PUF60, CDK2AP1, CCNB1, TRIB3,
NOTCH1, HIPK2, TULP4, SF3B3, GPX8, TNRC6A, NUPR1, TMEM201, PICALM, CLPB, CTDNEP1, DCTN5, POLH, CPSF2, TNRC6C, ATP13A2, STAT2, NSD1, ENAH, ACTN4, LCP1, TBC1D16, RAPGEF1, KCMF1, ZCCHC3,
ARHGAP32, PAICS, GULP1, CALM1, SLC2A8, YWHAH, PIAS3, RAB21, MCM3, SEMA4G, MGLL, SH2B1, MED13, WAC, E2F1, CBX1, PLK1, TLK1, DLG4, GNS, ANP32A, TMEM127, DDAH1, RHOU, GSK3A,
GM2A, UBTF, SAMHD1, ARHGEF19, RNF41, B4GAT1, TOP2B, NUP210, ILK, NIBAN2, ARMH3, JUP, PRKDC, IRF2BPL, TTI1, ZNF652, JADE2, STAU1, STRBP, SLCO4A1, GYS1, CHD7, SRCAP, GPRC5B, C11orf68,
ERH, TRIAP1, LRP10, ATL3, PCBP4, ESYT1, PRRC2C, TPX2, SHB, MT-CO1, MIDEAS, CHD3, MT-CYB, NOC4L, KLF13, SF3B4, MRFAP1, UQCRFS1, STT3A, NET1, GAS6, SPR, MAP2K2, ZNF777, CCNE2,
CYBC1, SIGMAR1, CAPZB, SENP5, GNB1, FZD4, UBE2D2, TOMM20, SYNJ2, CRTAP, LNPK, MARVELD2, PUM1, GNAS, CAMK2N2, SLC35A4, CSNK2A2, NDUFA2, DDX17, POLR2A, TOP2A, YKT6, CFL1, MAML1, LOXL2,
SEC13, ARHGAP1, WASF2, SORT1, ACTB, SERTAD4, TRIM3, PUM2, EPB41L1, ATP5MC3, IRF3, SF3B1, PACS1, PCDHGA12, SHC1, SLC25A39, CHMP1A, ODC1, ARHGEF1, MAP7D1, RAB15, SNRPC, LDLRAP1, LPCAT1, C1orf198,
IST1, AREL1, ZNF787, HYOU1, WDR26, ANTXR1, MAPKAP1, PHF8, ISG20L2, MID1IP1, SYNGR2, PPP1R10, NUP58, FAR1, NFIX, PPP1R9B, DHRS11, MED12, KRT18, SRRM2, WDFY3, DHDDS, CTC1, TMED8, COL1A1,
NUCKS1, LY6G5B, ARHGAP27, HIVEP1, MAPK7, DRAP1, LRRC58, FOXK1, CALM2, PLEC, PLCD3, MAP2K7, FAM193A, AP2A1, SNAP47, NOL6, ATP8B1, IP6K1, BSG, MAML3, ZNF410, ZNF646, C1orf116, SEMA6A, FOXJ3,
ETV3, ATF6, RAB34, DYNC1H1, KDM6A, ITPK1, DDX6, IGF1R, SPTAN1, LRRC47, EVI5L, KDM3B, PER1, TRMT1, RNF24, SURF6, FZD5, KPNB1, TMT1B, HEG1, F2RL1, POP5, PEX26, NDRG1, CIAPIN1,
ATP6V0E2, EXOC7, IGF2BP2, DDX39A, ZNF687, FHIP2B, SSBP3, TRNP1, MUC1, IFITM10, CBX4, ADCY3, RAI1, EIF4EBP2, PHF10, CDS2, GATAD2B, ACTN1, CIC, CERCAM, DIDO1, PAK1, GRWD1, SPATA2, CAPZA1,
MAPK8IP3, USP22, VPS33B, SDC3, QKI, SOX12, MYO5A, APMAP, SERF2, RPLP2, PDPR, NOL12, CENPO, DYNC2I2, MTCL2, DHCR7, DOCK5, MPZL3, KLF11, RHBDF1, RAB35, LAMA5, TCF20, SEC24C, GTSE1,
NKX3-1, ZMYM3, ACIN1, CLPP, GPBP1L1, COL6A2, EIF5A, EFNA5, TPP1, TXLNA, ZBTB10, ZER1, EGLN1, VAT1, GBF1, CD44, SH3BP4, ALKBH7, BAHD1, SMG9, PLS3, HAPSTR1, LMTK2, PRDX2, ITGA3,
ZFHX2, GPRC5A, EEF1A2, THRA, PIN1, TTYH3, TSPAN17, COX5B, MYL12B, BTBD3, APEX2, MCCC2, RHOA, KMT2A, CSH1, PKN1, KLHL15, PMEPA1, WNK1, SMARCC2, FADS2, YWHAQ, HDHD5, DOCK1, GSK3B,
PSKH1, GLO1, COPS3, POM121, HECTD1, LASP1, TOPBP1, ARL5B, CNOT1, NR2F2, ZNF335, TMED4, MINK1, GRINA, RRP9, MPHOSPH9, RTF2, SNX19, ADCY9, EEIG1, POU2F2, PEG10, VWA1, FADS3, TBC1D25,
MAVS, HIF1A, FOXK2, KANSL1, RRP12, QSER1, MFHAS1, LOC128125822, TAX1BP3, SLC7A5, BCL7C, LNX2, SLC35A2, TMEM145, ATP8B2, ANKRD40, GAPDH, PHF12, OST4, ZNHIT1, LYPLA2, NDUFAB1, RALGAPA2, RFFL, MECP2,
UQCRC1, SHMT2, MEGF8, AAMP, CKAP4, HBEGF, MDC1, ETNK1, RSKR, PCNX2, ACE, MYADM, TOB1, MAGI3, PROSER2, SRPRB, ATP11A, SCAMP3, TPBG, SLC68A1, GPR107, GMPPB, MAP4K5, PATL1, CASZ1,
DAZAP1, RPRD1B, BAIAP2L1, AKAP13, ABCA3, PHC2, IFI6, STEAP2, GAN, MARCHF2, USF2, TSPAN3, HELZ, MCM8, CHERP, GLI2, EPG5, SRGAP2, MUC5B, TMEM94, SLCO2A1, TOMM40L, HOXB9, BAZ1B, TSLIG3C,
MSI1, PRDM4, GOSR2, CLEC16A, ZNF692, KDM1A, SLC35E2B, BFAR, EIF4G1, WNK2, POMT1, KIAA1191, RAI14, PRRC2B, SELENOF, MYO10, SNX33, EIF4G3, PPTC7, SMG1, KHSRP, ERGIC1, HIVEP2, NUMB, FTL,
CSTB, CCDC186, C5orf24, SLC35E1, QRICH1, H4C11, PLP2, TOB2, TENT4B, AURKB, NEMP1, SLC35B2, DICER1, BICDL1, ZNF512B, ELK1, LCN2, WDR77, SLC25A22, MT-CO2, PTPRF, UBQLN2, PDXK, ALDH4A1, ZDHHC18,
SENP2, RNASEK, RNF44, ONECUT2, CTDSP2, LEMD2, OAZ2, ELL2

microRNA: hsa-miR-3184-5p
